Xerus rutilus: curated Gene Ontology annotations
Source: UniProt-GOA
Evidence codes: ISS sequence or structural similarity

mitochondrial inner membrane (cellular component, GO:0005743)
- MT-CYB (Cytochrome b): located in, ISS
